Set: PMC9287735-mmc2.xlsx-NGR1-target-MI Network-Node1 MITF
Species: Homo sapiens
Database: Enrichr library Rummagene transcription factors
Study: PMC9287735
Set type: gene sets mined from supplementary tables of open-access papers
Resource: https://rummagene.com/

Genes (101):
ABCB1 ACACB ADORA1 ADORA2A ADORA2B ADORA3 ALB ANG ANXA1 AOC3 AR ATP1A1 ATP1A2 B2M BCL2L1 BPI C8A CA2 CAMK2D CASP3 CCNA2 CDK1 CXCR4 CYP7A1 DAPK2
DNMT1 DPP4 EIF4EBP1 ERBB4 ESR1 FABP4 FCGR2A FGF1 FGF2 G6PD GAA GC GRK2 HBB HBD HDAC7 HLA-DRB1 HLA-DRB3 HLA-DRB4 HLA-DRB5 HSD11B1 HSD11B2 HSP90AA1 HSP90AA4P IFNG
IFNGR1 IGF1R IL1B IL2 IL6 ITGB3 ITPK1 KDR LGALS3 LPL LRP2 MAP3K3 MERTK MMP1 MMP2 MMP9 MTAP MTRR NFKB1 NOS2 NR3C1 NR3C2 P2RY12 PADI4 PDE4D
PHGDH PNMT PRKCQ PSEN1 PSEN2 PTGIS PTK2B RAC1 SERPING1 SLCO1B1 SLCO1B3 SLCO1B7 SOX17 STAT3 SULT1A1 SULT1A2 SULT1A3 SULT1A4 THBS1 THPO TLR4 TNF TTR VDR VEGFA
WARS1
